Gene list: PMC9301135-DataSheet1.xlsx-up Matrisome Genes TF pert-Unnamed 3
Species: Homo sapiens
Database: Enrichr library Rummagene signatures
Study: PMC9301135
Set type: gene sets mined from supplementary tables of open-access papers
Resource: https://rummagene.com/

Labelled up (26):
ADAM8, ADAM9, ANXA1, AREG, CCBE1, CCL18, CCL3, CCL3L1, CCL3L3, CCN2, COL9A3, CSF3, CST7, FAM20A, FASLG, HAPLN3, IFNG, IL17B, IL4, LGALS3, NID2, PLG, PLXNA1, SERPINB7, TGFB3,
TGM2
